Gene list: RNF19A
Species: Homo sapiens
Database: Harmonizome dataset Pathway Commons Protein-Protein Interactions
Description: ring finger protein 19A, RBR E3 ubiquitin protein ligase. This gene encodes a member of the ring between ring fingers (RBR) protein family, and the encoded protein contains two RING-finger motifs and an in between RING fingers motif. This protein is an E3 ubiquitin ligase that is localized to Lewy bodies, and ubiquitylates synphilin-1, which is an interacting protein of alpha synuclein in neurons. The encoded protein may be involved in amyotrophic lateral sclerosis and Parkinson's disease. Alternative splicing results in multiple transcript variants. [provided by RefSeq, Jul 2013] (NCBI Entrez Gene Database, 25897)
Link: http://www.ncbi.nlm.nih.gov/gene/25897
Set type: interacting protein
Association: protein-protein associations from low-throughput or high-throughput protein-protein interaction data
Measurement: association by data aggregation

Genes (18):
UBE2E2 SOD1 SNCAIP NUDT21 TUBG1 TUBG2 UBC SP1 SUFU UBE2L3 UBE2L6 NRF1 MAP3K7 VCP RPS6KA5 CASR ILK C11orf58
